Relations of Homo sapiens FAM24B in MSigDB transcription factor motif sets, through Pathway Commons

FAM24B has its expression controlled by CEBPD; CUX1; STAT4; STAT5A.